Organism: Homo sapiens
Source: Harmonizome dataset CCLE Cell Line Gene CNV Profiles
Set type: cell line
Association: gene-cell line associations by copy number variation of gene across cell lines
Measurement: copy number variation by microarray

High copy number (232):
SMIM22, DNAAF8, SEPTIN12, ZNF500, ROGDI, GLYR1, UBN1, ADCY9, CREBBP, NUDT16L1, ANKS3, MGRN1, DNAJA3, UBALD1, C16orf96, CDIP1, HMOX2, NMRAL1, CORO7, VASN, PAM16, CORO7-PAM16, GLIS2, NAGPA-AS1, LOC100507501,
TFAP4, SRL, PPL, NAGPA, ALG1, EEF2KMT, C16orf89, SEC14L5, SEPTIN14P20, ETV5, NTSR1, HELZ2, LINC01056, LINC00029, PPDPF, LINC00659, PCMTD2, PTK6, SRMS, FNDC11, MRGBP, OGFR, DPH3P1, TCFL5, COL9A3,
DIDO1, BHLHE23, EEF1A2, GID8, SLC17A9, GOLGA6L9, SOX18, C20orf204, RPS17, MIR124-3, RGS19, LKAAEAR1, NPBWR2, PRPF6, UCKL1-AS1, SAMD10, ZNF512B, CHRNA4, TCEA2, HAR1B, HAR1A, ARFGAP1, MIR4326, MYT1, FLJ16779,
YTHDF1, MIR3196, NKAIN4, BIRC7, LOC63930, GMEB2, KCNQ2, ZGPAT, UBE2Q2P2, COL20A1, MIR647, UCKL1, MIR1914, ABHD16B, TPD52L2, MIR941-2, MIR941-4, MIR941-1, MIR941-3, DNAJC5, SLCO4A1-AS1, SLCO4A1, PSMA7, SS18L1, LSM14B,
MTG2, TAFA4, MIR133A2, MIR1-1HG, CRMA, MIR1-1, MIR1257, ARFRP1, HRH3, TNFRSF6B, RTEL1, RTEL1-TNFRSF6B, STMN3, SLC2A4RG, LIME1, SNORD12B, SNORD12C, SNORD12, ZFAS1, DDX27, ZNFX1, STAU1, MIR3136, TMF1, TAFA1,
UBA3, ZBTB46, EOGT, MIR4758, FRMD4B, UBE2V1, RBBP8NL, PEDS1-UBE2V1, PEDS1, CABLES2, RPS21, OSBPL2, LMOD3, ARL6IP5, KCNB1, TRERNA1, GATA5, PTGIS, ADNP, DPM1, KCNG1, SPATA2, MOCS3, BCAS4, ADRM1,
RNF114, LAMA5, TAF4, OPRL1, MIR645, SLC9A8, SNAI1, FAM86DP, B4GALT5, RIPOR3, MIR646HG, EDN3, PARD6B, CEBPB, CDH26, LOC100506384, STEAP1B, PTPN1, MIR4533, PCDH15, LINC01270, ATP9A, ZNF831, SALL4, PPP1R3D,
FAM217B, PHACTR3, SYCP2, NELFCD, SLMO2-ATP5E, PRELID3B, TUBB1, ATP5F1E, CTSZ, FAM209B, RTF2, GCNT7, FAM209A, CSTF1, AURKA, CASS4, MIMS2, EBLN2, CDH4, NFATC2, MIR3194, LINC00870, GNAS, TFAP2C, MIR4273,
MITF, CNTN3, LINC00960, FRG2C, GALM, SRSF7, MC3R, GNAS-AS1, MIR296, MIR298, NPEPL1, STX16-NPEPL1, STX16, GXYLT2, MIR1324, PPP4R2, ZFP64, RAB22A, CBLN4, APCDD1L, APCDD1L-DT, SHQ1, PDZRN3, MIR1284, RYBP,
GPR27, PROK2, EIF4E3, VAPB, RBM38, PMEPA1, MIR4532

Low copy number (47):
- TYR (tyrosinase)
- ATRN (attractin)
- SLC22A24 (solute carrier family 22 member 24)
- SNN (stannin)
- MGC27382 (uncharacterized MGC27382)
- MROH9 (maestro heat like repeat family member 9)
- CHIAP2 (chitinase, acidic pseudogene 2)
- PREP (prolyl endopeptidase)
- ABCB5 (ATP binding cassette subfamily B member 5)
- ARHGAP11B (Rho GTPase activating protein 11B)
- LOC100288637 (OTU deubiquitinase 7A pseudogene)
- MTHFD1L (methylenetetrahydrofolate dehydrogenase (NADP+ dependent) 1 like)
- ZNF664-RFLNA (ZNF664-RFLNA readthrough)
- DEFB124 (defensin beta 124)
- REM1 (RRAD and GEM like GTPase 1)
- DEFB123 (defensin beta 123)
- POLR2J3 (RNA polymerase II subunit J3)
- DEFB109A (defensin beta 109A (pseudogene))
- ZBTB38 (zinc finger and BTB domain containing 38)
- UPK3BL1 (uroplakin 3B like 1)
- POLR2J2 (RNA polymerase II subunit J2)
- DEFB119 (defensin beta 119)
- VCX (variable charge X-linked)
- DEFB122 (defensin beta 122 (pseudogene))
- DEFB121 (defensin beta 121)
- RASA4 (RAS p21 protein activator 4)
- DEFB118 (defensin beta 118)
- SPDYE2B (speedy/RINGO cell cycle regulator family member E2B)
- SPDYE2 (speedy/RINGO cell cycle regulator family member E2)
- MIR548O2 (microRNA 548o-2)
- FAM66A (family with sequence similarity 66 member A)
- DEFB116 (defensin beta 116)
- SNED1 (sushi, nidogen and EGF like domains 1)
- DEFB115 (defensin beta 115)
- SPATA45 (spermatogenesis associated 45)
- DYTN (dystrotelin)
- GRIN2B (glutamate ionotropic receptor NMDA type subunit 2B)
- PGA3 (pepsinogen A3)
- GRM5 (glutamate metabotropic receptor 5)
- PGA4 (pepsinogen A4)
- DOK6 (docking protein 6)
- LGALS9B (galectin 9B)
- MLLT10P1 (MLLT10 pseudogene 1)
- FRG1BP (FSHD region gene 1 family member B, pseudogene)
- DDX3Y (DEAD-box helicase 3 Y-linked)
- FAM41C (family with sequence similarity 41 member C)
- ZNF132 (zinc finger protein 132)

Gene list: HT144
Homo sapiens (human), morphology: fibroblast, tissue: metastatic site: subcutaneous tissue malignant melanoma, established from a 29-year-old caucasian men. (BRENDA Tissue and Enzyme Source Ontology, BTO_0001406)
